Gene list: TG(20:0/20:4(8Z,11Z,14Z,17Z)/20:2n6)
Species: Homo sapiens
Database: Harmonizome dataset HMDB Metabolites of Enzymes
Link: http://www.hmdb.ca/metabolites/HMDB46140
Set type: metabolite
Association: protein-metabolite associations by manual literature curation
Measurement: association by literature curation

Genes (34):
- LIPC (lipase C, hepatic type)
- CD36 (CD36 molecule (CD36 blood group))
- LIPF (lipase F, gastric type)
- APOC3 (apolipoprotein C3)
- APOA4 (apolipoprotein A4)
- MTTP (microsomal triglyceride transfer protein)
- APOA5 (apolipoprotein A5)
- CPT1A (carnitine palmitoyltransferase 1A)
- APOE (apolipoprotein E)
- MOGAT3 (monoacylglycerol O-acyltransferase 3)
- APOA1 (apolipoprotein A1)
- CETP (cholesteryl ester transfer protein)
- PNPLA4 (patatin like domain 4, phospholipase and triacylglycerol lipase)
- PNPLA3 (patatin like domain 3, 1-acylglycerol-3-phosphate O-acyltransferase)
- SLC27A1 (solute carrier family 27 member 1)
- LIPE (lipase E, hormone sensitive type)
- PLB1 (phospholipase B1)
- CPT1B (carnitine palmitoyltransferase 1B)
- PNLIPRP1 (pancreatic lipase related protein 1)
- CEL (carboxyl ester lipase)
- PNLIPRP2 (pancreatic lipase related protein 2 (gene/pseudogene))
- APOB (apolipoprotein B)
- DGAT2 (diacylglycerol O-acyltransferase 2)
- LIPA (lipase A, lysosomal acid type)
- P4HB (prolyl 4-hydroxylase subunit beta)
- CES1 (carboxylesterase 1)
- PNLIP (pancreatic lipase)
- DGAT1 (diacylglycerol O-acyltransferase 1)
- MOGAT2 (monoacylglycerol O-acyltransferase 2)
- MOGAT1 (monoacylglycerol O-acyltransferase 1)
- LPL (lipoprotein lipase)
- CPT2 (carnitine palmitoyltransferase 2)
- MGLL (monoglyceride lipase)
- LIPG (lipase G, endothelial type)
